Organism: Homo sapiens
Source: MSigDB 2026.2.Hs, GO biological process

Members (694):
ACTB ACTL6A ACTL6B ACTR5 ACTR6 ACTR8 AEBP2 AICDA ALKBH1 ALKBH4 APEX1 APLF APOBEC1 APOBEC2 APOBEC3A APOBEC3C APOBEC3F APP ARB2A ARB2BP ARID1A ARID1B ARID2 ARID5B ASF1A
ASF1B ASH1L ASH2L ATAD2 ATAD2B ATF2 ATF7IP ATM ATR ATRX AURKB AUTS2 BABAM1 BAHD1 BAP1 BARD1 BAZ1A BAZ1B BAZ2A BAZ2B BCL7A BCL7B BCL7C BCOR BCORL1
BEND3 BICRA BICRAL BMI1 BPTF BRCA1 BRCC3 BRD1 BRD2 BRD3 BRD4 BRD7 BRD9 BRDT BRPF1 BRPF3 BUB1 C19orf84 C6orf89 CABIN1 CARM1 CBX1 CBX2 CBX3 CBX4
CBX5 CBX6 CBX7 CBX8 CDK1 CDK2 CDK9 CDKN2B-AS1 CDYL CECR2 CENPV CFDP1 CGGBP1 CHAF1A CHAF1B CHD1 CHD1L CHD2 CHD3 CHD4 CHD5 CHD6 CHD7 CHD8 CHEK1
CHRAC1 CHTOP CLOCK COPRS CREBBP CREBZF CSNK2A1 CSNK2A2 CSNK2B CTCF CTCFL CTPS1 CUL4A CUL4B DAXX DCAF1 DCAF13 DCAF16 DCAF8 DDB1 DDX21 DDX23 DDX4 DEK DIRAS3
DMAP1 DNAJC9 DNMT1 DNMT3A DNMT3L DOT1L DPF1 DPF2 DPF3 DPPA3 DPY30 DTX3L DYRK1A E2F6 EED EGR1 EHMT1 EHMT2 ELANE EOMES EP300 EP400P1 EPC1 EPOP ERCC6
ERI1 ERI2 ERI3 ESR1 EYA1 EYA2 EYA3 EZH1 EZH2 EZHIP FAM170A FAM47E FBL FBLL1 FKBP6 FOXA1 FOXP3 G2E3 GABRB3 GATAD1 GATAD2A GATAD2B GLMN GLYR1 GPX1
GRWD1 GTF3C4 H1-0 H1-1 H1-10 H1-2 H1-3 H1-4 H1-5 H1-6 H1-8 H1-9P H2AB1 H2AB2 H2AB3 H2AC1 H2AC11 H2AC12 H2AC13 H2AC15 H2AC16 H2AC17 H2AC18 H2AC19 H2AC20
H2AC21 H2AC25 H2AC4 H2AC6 H2AC7 H2AC8 H2AJ H2AL3 H2AP H2AX H2AZ1 H2AZ2 H2BC1 H2BC10 H2BC11 H2BC13 H2BC14 H2BC15 H2BC21 H2BC3 H2BC4 H2BC6 H2BC7 H2BC8 H2BC9
H3-3A H3-3B H3-4 H3C1 H3C10 H3C11 H3C12 H3C13 H3C14 H3C15 H3C2 H3C3 H3C4 H3C6 H3C7 H3C8 H4C1 H4C11 H4C12 H4C13 H4C14 H4C15 H4C16 H4C2 H4C3
H4C4 H4C5 H4C6 H4C7 H4C8 H4C9 HASPIN HAT1 HCFC1 HCFC2 HDAC1 HDAC10 HDAC11 HDAC2 HDAC3 HDAC4 HDAC5 HDAC6 HDAC7 HDAC8 HDAC9 HDGF HDGFL1 HDGFL2 HELLS
HEMK2 HIPK2 HIPK4 HIRA HLTF HMGA1 HMGA2 HMGB1 HMGB2 HMGB4 HNRNPC HNRNPK HNRNPU HP1BP3 HPF1 HR HUWE1 IFI16 IGF2 ING2 ING3 ING4 INO80 INO80B INO80C
INO80D INO80E IWS1 JADE1 JADE2 JADE3 JAK2 JARID2 JMJD1C JMJD6 KAT14 KAT2A KAT2B KAT5 KAT6A KAT6B KAT7 KAT8 KDM1A KDM1B KDM2A KDM2B KDM3A KDM3B KDM4A
KDM4B KDM4C KDM4D KDM4E KDM4F KDM5A KDM5B KDM5C KDM5D KDM6A KDM6B KDM7A KDM8 KMT2A KMT2B KMT2C KMT2D KMT2E KMT5A KMT5B KMT5C L3MBTL1 L3MBTL2 L3MBTL3 LBR
LCOR LHX2 LIN54 LMNA LMNB1 LMNB2 LRIF1 MACROH2A1 MACROH2A2 MAEL MAP3K7 MAX MBD1 MBD2 MBD3 MBD3L1 MBD3L2 MBD3L2B MBD3L3 MBD3L4 MBD3L5 MCM3AP MCRS1 MEAF6 MECOM
MECP2 MEN1 METTL23 METTL3 METTL4 MGA MIER1 MIER2 MIR182 MIR29A MIR29B1 MIR29C MLLT10 MLLT6 MORC2 MOV10L1 MPHOSPH8 MPO MRE11 MSL1 MSL2 MTA1 MTA2 MTA3 MTF2
MYBBP1A MYC MYD88 MYO1C MYOCD MYSM1 NAA40 NAA50 NAA60 NAP1L1 NAP1L2 NAP1L3 NAP1L4 NAP1L5 NAP1L6P NASP NBN NCOA3 NFAT5 NFE2 NFKBIZ NFRKB NIPBL NOC2L NPM1
NPM2 NPM3 NR5A2 NRDE2 NSD1 NSD2 NSD3 NTMT1 NUDT5 OGG1 PADI2 PADI4 PADI6 PAK1 PARP2 PARTICL PAX6 PAXIP1 PBRM1 PCGF1 PCGF2 PCGF3 PCGF5 PCGF6 PCID2
PCNA PER1 PER2 PHB1 PHC1 PHC2 PHC3 PHF1 PHF10 PHF19 PHF2 PHF7 PHF8 PIH1D1 PIWIL1 PIWIL2 PIWIL4 PKM PKN1 PML POLE3 PPHLN1 PPM1D PRDM13 PRDM16
PRDM2 PRDM6 PRDM7 PRDM8 PRDM9 PRIMPOL PRKAA1 PRKAA2 PRKACA PRKCA PRKCB PRKDC PRMT1 PRMT2 PRMT3 PRMT5 PRMT6 PRMT7 PRMT8 PRMT9 PSIP1 PTENP1-AS PWWP2A PWWP2B RAD23A
RAD23B RAD50 RAD54L2 RB1 RBBP4 RBBP5 RBBP7 RBM14 RBM15 RBM15B RBX1 RESF1 REST RIF1 RING1 RIOX1 RIOX2 RLIM RNF168 RNF2 RNF20 RNF8 RPS6KA4 RPS6KA5 RRP8
RSBN1 RSF1 RUVBL1 RUVBL2 RYBP SAMD1 SAMD7 SART3 SATB1 SATB2 SCMH1 SDR16C5 SET SETBP1 SETD1A SETD1B SETD2 SETD4 SETD5 SETD6 SETD7 SETDB1 SETDB2 SETMAR SETSIP
SF3B1 SFPQ SGF29 SHPRH SIN3A SIRT1 SIRT2 SIRT3 SIRT4 SIRT5 SIRT6 SIRT7 SKP1 SLFN11 SMARCA1 SMARCA2 SMARCA4 SMARCA5 SMARCAD1 SMARCB1 SMARCC1 SMARCC2 SMARCD1 SMARCD2 SMARCD3
SMARCE1 SMCHD1 SMYD1 SMYD2 SMYD3 SMYD5 SOX9 SPEN SPHK2 SPI1 SPIN1 SPOCD1 SPTY2D1 SRCAP SRPK2 SS18 SSRP1 STPG4 SUDS3 SUPT16H SUPT4H1 SUPT6H SUV39H1 SUV39H2 SUZ12
TADA2A TADA2B TAF1 TAF10 TAF1L TAF6L TAF9 TASOR TASOR2 TBR1 TDG TDRD1 TDRD12 TDRD3 TDRD5 TDRD9 TET1 TET2 TET3 TEX15 TFAP2C TFDP1 TFPT TGM2 TLE6
TNP1 TNRC18 TOP1 TP53 TP53BP1 TPR TRIM27 TRIM28 TRIM37 TRIP12 TRMT112 TRRAP TSPY1 TSPY10 TSPY2 TSPY3 TSPY4 TSPY8 TSPY9 TSPYL1 TSPYL2 TSPYL4 TSPYL5 TSPYL6 UBE2A
UBN1 UBN2 UBR2 UBR5 UCHL5 UHRF1 UHRF2 UIMC1 USP15 USP16 USP21 USP22 USP3 USP36 USP49 USP51 USP7 UTY VPS72 VRK1 WAC WBP2 WDR5 WT1 YAF2
YEATS2 YEATS4 YTHDC1 YY1 ZBTB1 ZBTB7A ZCWPW1 ZDBF2 ZFP57 ZMYND11 ZNF274 ZNF304 ZNF335 ZNF445 ZNF512 ZNF512B ZNF827 ZNFX1 ZNHIT1

Gene list: GOBP_CHROMATIN_REMODELING
chromatin remodeling
Exact source: GO:0006338
